Structure: somite 4
Species: Danio rerio
Database: Alliance of Genome Resources curated wild-type expression
Description: Undifferentiated mesodermal component of early trunk segment 4 or metamere, derived from paraxial mesoderm; forms the myotome, sclerotome and perhaps dermatome.
Identifier: ZFA:0000857
Parent terms: is a somite
Child terms with annotated genes: myotome somite 4 (1); muscle pioneer somite 4 (1)
Aspect: zebrafish anatomy

Genes expressed here (11):
- dlc (deltaC): (Segmentation:5-9 somites, RNA in situ) PMID:21761484
- hoxb4a (homeobox B4a): (Segmentation:5-9 somites, RNA in situ) PMID:16860306
- hoxc8a (homeobox C8a): (Pharyngula:Prim-25, RNA in situ) PMID:17851529
- jag2b (jagged canonical Notch ligand 2b): (Segmentation:5-9 somites, RNA in situ) PMID:21761484
- larp6a (La ribonucleoprotein 6, translational regulator a): (Segmentation:5-9 somites, RNA in situ) PMID:19481601
- myhz1.1 (myosin, heavy polypeptide 1.1, skeletal muscle): (Hatching:Pec-fin, RNA in situ) PMID:24523292; (Larval:Protruding-mouth, RNA in situ) PMID:24523292
- myhz1.2 (myosin, heavy polypeptide 1.2, skeletal muscle): (Hatching:Pec-fin, RNA in situ) PMID:24523292; (Larval:Protruding-mouth, RNA in situ) PMID:24523292
- ptger2a (prostaglandin E receptor 2a (subtype EP2)): (Segmentation:10-13 somites, RNA in situ) PMID:34549801
- rhogb (ras homolog family member Gb): (Segmentation:14-19 somites, RNA in situ) PMID:15937927
- sox11a (SRY-box transcription factor 11a): (Segmentation:14-19 somites, RNA in situ) PMID:10741422
- wu:fq25c12: (Segmentation:5-9 somites, RNA in situ)

Further genes annotated to more specific terms (2):
- plce1 (phospholipase C, epsilon 1)
- nr5a2 (nuclear receptor subfamily 5, group A, member 2)
